procollagen-lysine 5-dioxygenase activity
Danio rerio, Gene Ontology annotations

Catalysis of the reaction: L-lysyl-[collagen] + 2-oxoglutarate + O2 = (5R)-5-hydroxy-L-lysyl-[collagen] + succinate + CO2.

Identifier: GO:0008475
Parent terms: is a 2-oxoglutarate-dependent dioxygenase activity; is a catalytic activity, acting on a protein
Aspect: molecular function
Evidence codes: IBA biological aspect of ancestor; IEA electronic annotation

Genes annotated directly (1):
- plod1a (procollagen-lysine, 2-oxoglutarate 5-dioxygenase 1a): enables, IEA; IBA
